GO term: intracellular sphingolipid homeostasis
Species: Gallus gallus
Database: Gene Ontology annotations
Description: A homeostatic process involved in the maintenance of a steady state level of sphingolipids within a cell.
Identifier: GO:0090156
Synonyms: cellular sphingolipid homeostasis
Parent terms: is a intracellular chemical homeostasis; is a lipid homeostasis
Aspect: biological process
Evidence codes: IBA biological aspect of ancestor; IEA electronic annotation

Genes annotated directly (3):
- ABCA2 (ATP binding cassette subfamily A member 2): involved in, IEA
- ORMDL1 (ORMDL sphingolipid biosynthesis regulator 1): involved in, IBA
- ORMDL2 (ORMDL sphingolipid biosynthesis regulator 2): involved in, IBA
